Organism: Homo sapiens
Source: Harmonizome dataset DISEASES Text-mining Gene-Disease Association Evidence Scores
Set type: disease
Association: gene-disease associations from automated text-mining of biomedical literature
Measurement: association by text-mining

Genes (16):
- AASS (aminoadipate-semialdehyde synthase)
- BCL6 (BCL6 transcription repressor)
- ALK (ALK receptor tyrosine kinase)
- CD5 (CD5 molecule)
- SMUG1 (single-strand-selective monofunctional uracil-DNA glycosylase 1)
- PTPRC (protein tyrosine phosphatase receptor type C)
- SLC35B2 (solute carrier family 35 member B2)
- FCER2 (Fc epsilon receptor II)
- CD79A (CD79a molecule)
- FBL (fibrillarin rRNA 2'-O-methyltransferase)
- FBLL1 (fibrillarin like rRNA 2'-O-methyltransferase 1)
- RNASEH2A (ribonuclease H2 subunit A)
- ITGB3 (integrin subunit beta 3)
- CD80 (CD80 molecule)
- TFRC (transferrin receptor)
- CD86 (CD86 molecule)

Set: breast lymphoma
